Organism: Rattus norvegicus
Source: Rat Genome Database disease ontology annotations
Evidence codes: ISO sequence orthology

Genes annotated directly (2):
- Vrk1 (VRK serine/threonine kinase 1): ISO from CTD; ISO from ClinVar PMID:28492532
- Exosc3 (exosome component 3): ISO from CTD PMID:22544365

Further genes annotated to more specific terms (9):
Rars2, Tsen34, Tsen54, Exosc1, Ampd2, Tsen2, Exosc9, Exosc8, Slc25a46

Disease: pontocerebellar hypoplasia type 1
A pontocerebellar hypoplasia characterized by spinal cord anterior horn cell degeneration combined with pontocerebellar hypoplasia.
Identifier: DOID:0112322
Synonyms: Norman disease; PCH1
Parent terms: is a pontocerebellar hypoplasia
Child terms with annotated genes: pontocerebellar hypoplasia type 1A (1); pontocerebellar hypoplasia type 1B (7); pontocerebellar hypoplasia type 1D (1); pontocerebellar hypoplasia type 1E (1); pontocerebellar hypoplasia type 1F (1); pontocerebellar hypoplasia type 1C (1)
